Organism: Homo sapiens
Source: Human Reference Atlas ASCT+B tables
Organ: allen brain
References: Siletti, Kimberly et al. 2022. "Transcriptomic diversity of cell types across the adult human brain." bioRxiv. https://doi.org/10.1101/2022.10.12.511898; https://doi.org/10.1101/2022.10.12.511898

Gene markers (3):
- HOXB3 (homeobox B3)
- LMX1B (LIM homeobox transcription factor 1 beta)
- RP11-221G19.1

Cell type: Splat_345, allen brain
Located in: brain
